# negative regulation of protein dephosphorylation (GO:0035308)

Organism: Drosophila melanogaster
Source: FlyEnrichr library GO Biological Process GeneRIF Predicted zscore
Set type: genes predicted for the term from their co-expression with genes already linked to it

Genes (41):
kuk His2Av mav HDAC3 atms MRG15 Utx pch2 Prp40 Acn SkpA Ctps Bub3 Aps mtTFB2 pho smo Cdk1 gammaTub23C Hel25E exd HDAC1 Caf1-55 alpha-Cat tgo
Mad Ras85D wls ebi CtBP Snr1 Su(var)205 Grip75 Cbp80 CycC SuUR hpo pnut Ada3 Abp1 r2d2
